Pathway: UDP-D-galactose biosynthesis
Species: Saccharomyces cerevisiae
Database: YeastCyc, ConsensusPathDB

Genes (1):
GAL10
